SLC39A2
Homo sapiens, miEAA, miRTarBase mature

microRNAs (7):
hsa-miR-1915-3p hsa-miR-335-5p hsa-miR-6858-3p hsa-miR-6764-5p hsa-miR-4747-3p hsa-miR-3194-5p hsa-miR-6069
